Organism: Homo sapiens
Source: Enrichr library Rummagene signatures
Set type: gene sets mined from supplementary tables of open-access papers
Resource: https://rummagene.com/

Labelled up (625):
CPPED1, S100A10, PRIM1, PLXDC2, ACTN1, FLNA, COMMD7, PDLIM7, ITGAL, P3H1, TBC1D10C, AHSG, SH3KBP1, TPM3, SORBS1, CNPY4, C1QC, SFRP4, FNDC3B, COL5A1, MYO1F, APOH, RTKN, ANLN, MAOB,
CMA1, SERPINA7, EHD2, JPT1, SPARC, NCF1C, LCP2, NCF4, ITPR1, TOM1, LMCD1, MMP12, ICAM1, IRAG1, CLEC3B, OAS2, ACOT9, ITGA1, CAV1, RASAL3, C8A, CLIP2, ORM1, GNB4, TAGLN,
CLIC4, CAVIN1, RARRES2, VAV1, P4HA2, CALR, VCL, GCA, FMNL2, CRTAP, ACE, NFATC2, C9, KLC3, PXDN, FABP4, PDLIM3, GMFG, MANF, BAIAP2, NCF2, ISLR, DOCK2, APOL1, AMBP,
HYCC1, SARM1, COLGALT1, SPECC1L, CES1, TRIP13, LBP, PGM5, OGFR, L3HYPDH, ITPR2, FKBP7, TBC1D2B, HSPA13, CRLF3, MMP14, S100A7P3, TFRC, PTGIS, NCKAP1L, S100A9, UBE2J1, F2, DPT, MZB1,
PECAM1, MYL6, GBP5, CHST14, ENTPD1, FTL, CNN2, THEMIS2, DSG3, GOLIM4, PDLIM2, MAP3K20, MYO9B, CFI, SMTN, PKN1, GRWD1, TMEM43, MEST, CD163, TNC, LYZ, DUSP3, PLOD2, CD38,
DES, NCAPH, MCM5, ITIH2, CALD1, SERPINH1, ANXA5, HSPB7, MDC1, TNS3, STAB1, SLC27A2, DHX36, RNF213, TF, CALU, HMGB3, ITGB2, IFI30, PDIA5, FILIP1L, ITGAM, ALDH1A3, SLC1A4, CACNA2D1,
NCK1, TBC1D13, LIMK2, SFN, COL6A2, TGFBI, RCSD1, RBPJ, NCAPD2, IGF2BP2, ME1, WDFY4, PSMB9, PRELP, EMILIN1, SRPRB, TNS2, GLUL, SAMHD1, RECQL, HP, SNTB2, DOCK10, DOK3, POSTN,
LRP1, VASN, RGS10, G6PD, MAP1A, CD109, DMD, CILP, DPYD, HELZ2, MRPS18A, TLN2, SELENOM, ATP8B1, HAUS5, SERPINF1, PPFIBP1, PLEK, MFAP4, CFB, RAB23, KNG1, PRG2, ISG20, EFEMP2,
TNS1, SLMAP, FLNC, BCAT1, COL15A1, ACAP1, EFEMP1, RRAS, FBLN1, OLFM4, ARHGEF17, NRP1, SPON1, CDH5, HPR, PLCB2, SULF1, IFIT1B, IFITM1, PARP14, UPP1, LGALS1, CELF2, ARHGAP4, PLCG2,
NFKB2, SCLY, HTRA3, PPM1F, PDXP, ABI3BP, ZYX, EPB41L2, CORO1A, ARRB2, HPX, DOCK11, CTHRC1, GBP2, CTSG, APCS, SETD7, AFAP1, CYBB, FMOD, NCAPG, TIMP3, TMEM65, NCF1B, CPVL,
BIN1, IGFALS, PRKAR2B, NIBAN1, MTHFD2, CCDC80, FMNL1, COL6A3, OGN, COL3A1, ORM2, SERPING1, FHOD1, NELFCD, PRTN3, PLS1, IGF2BP3, TCP11L1, ITGAX, MXRA7, PDLIM5, CFD, IL4I1, TGM2, APBB1IP,
SERPINA1, GIMAP8, DENND2B, CDK6, MRC1, TPP1, FERMT3, COL12A1, AIF1, FKBP11, ALB, GSN, PDLIM4, SERPINC1, SAAL1, PTMA, COL1A1, CTSV, SYNE1, IFIT2, FES, CD81, RANBP6, EVL, IFIT1,
CAP2, MYO1G, LGALS4, RENBP, CD55, MMP9, S100A7A, RIGI, CAVIN3, GIMAP4, PLOD1, STAT1, COMP, ACAD9, ACTB, BGN, RNF25, C1QB, ANXA6, POLR1G, CEP170, ANKRD44, KPNA2, NEXN, IFIT3,
MICAL2, PTGS1, IL18, MYO1B, ITGA7, GLIPR2, ACP5, C1S, SRP19, DCN, HK3, IL16, MMP8, GPX7, DPYSL2, TLN1, RAB27A, ARHGEF1, PICALM, ITGA11, EIF2AK2, PYHIN1, CNN1, LCP1, COL14A1,
GBP3, ERLEC1, MMP10, HPCAL1, PLEKHF1, TPM4, RFTN1, UBE2L6, ASPSCR1, DYSF, PIP4K2A, EPHA2, PLD3, ELN, SOD2, TACC3, MNDA, KLKB1, POGLUT3, VCAN, MSH6, ADA, DOK2, SEC11C, SERPINA3,
UAP1L1, CLEC11A, S100A7, APOL2, ARL2, PTPN12, PODN, REPIN1, KCNAB2, SAMD9L, THBS1, AHCYL1, CSRP1, RRM2, VSNL1, ELANE, C6, KIFAP3, PSIP1, HTRA1, SH3PXD2B, PLTP, CAND2, CD44, EPB41L3,
GPX8, MYLK, CFL2, WARS1, GET3, IGLL5, CPZ, SYNE3, SRPX2, MYH10, WDR75, CES1P1, TDRD7, LMOD1, DNMT1, ADPRH, FSCN1, FBLN5, CTSL, MYH9, MYADM, POGLUT2, IGLL1, ATG3, LRG1,
NXN, KANK2, CD14, NFIC, NPL, KCTD12, COL4A1, PRIM2, RBP1, EMILIN2, STXBP1, SDSL, VIM, PARVG, UCHL1, ITGB5, SCYL1, F13A1, HSPB6, RCN3, SH3BGRL3, TPM1, PTPRC, WIPF1, THBS2,
COL5A2, MACF1, FN1, PRKCB, RANBP1, DPYSL3, ILK, ARHGAP30, PHLDB1, GPC6, FAP, MYH11, SIPA1, ACP2, ASNS, AGT, PYCR2, OLFML1, CSRP2, CORO1C, SORBS2, PC, CPXM1, BCL3, LTBP1,
IL1RAP, CDKN2A, DTX3L, SERPINB1, PTPRE, SYNPO2, APOL3, ACTBL2, P3H3, TPM2, ERC1, SPECC1, ARFGAP3, LUM, SGCD, BIN2, AEBP1, S100A8, MAP1B, CEP41, PCNA, TAP2, WAS, ARAP1, RAB31,
FKBP15, COL6A1, FHL1, SOD3, SORBS3, LTBP2, ITIH4, DNAJC1, MYL9, AHNAK2, CIP2A, NNMT, MPP1, MCAM, ELMO1, IFITM3, SEC23A, SYNM, MMP2, SQOR, SLC3A2, LCN2, SERPINB8, TYMP, IFI35,
GIMAP1, TK1, PCOLCE, GGT5, TIMP1, ABI3, PTBP2, TRIM47, RTN4, STMN1, ELMO2, P3H4, LRRC8C, SH3BP4, CDH11, NCF1, PARVA, DNAJB4, ITIH3, ARHGAP45, AZGP1, PLS3, VRK1, CHI3L1, LAMB1,
PPP1R18, APOA1, FTH1, ECM1, COTL1, MRC2, HCK, BAG2, C8B, ABCD1, HIP1, NAAA, MFAP2, PYCR1, FBN1, FKBP5, PRKG1, ARHGDIB, APOL4, TBXAS1, PDGFRB, NAMPT, ZNRD2, GPX3, GBP1,
FKBP10, ASPN, CRYAB, SOAT1, SERPINB6, TAP1, ANXA1, C1R, KRT1, COL1A2, PLAU, IFIH1, SERPINB2, SBDS, ATAD2, LPP, TGFB1I1, CDC27, THY1, ANGPTL2, PALLD, RSU1, SCRN1, CTBS, STING1,
ARHGAP25, IKBIP, AOC3, LAP3, EGFR, CFH, TRIM3, ACSL4, IMPDH1, LTF, MMP11, ADAMTS4, COL8A1, MKI67, ITGA5, FBLN2, MYO5A, SERPINB9, TRIO, FERMT2, A1BG, PAPSS2, CPT1A, TMEM263, CD74

Set: PMC9164575-13045 2022 1291 MOESM16 ESM.xlsx-Table S4A-Up-regulated Proteins In MIBCs
Study: PMC9164575
